GO Biological Process Annotations
Organism: Homo sapiens
Source: Harmonizome
curated annotations of genes with biological processes

## negative regulation of cell proliferation involved in heart morphogenesis
Any process that stops, prevents, or reduces the frequency, rate or extent of cell proliferation involved in heart morphogenesis. (Gene Ontology, GO_2000137)
Genes: BMP4

## av node cell to bundle of his cell communication by electrical coupling
The process that mediates signaling interactions between an AV node cardiomyocyte and a bundle of His cardiac muscle cell by transfer of current between their adjacent cytoplasms via intercellular protein channels. (Gene Ontology, GO_0086053)
Genes: GJA5

## fatty acid elongation, monounsaturated fatty acid
Elongation of a fatty acid chain into which one C-C double bond has been introduced. (Gene Ontology, GO_0034625)
Genes: ELOVL1, ELOVL3, ELOVL5

## tail-anchored membrane protein insertion into er membrane
A process of protein insertion into the endoplasmic reticulum (ER) membrane in which a tail-anchored (TA) transmembrane protein is incorporated into an endoplasmic reticulum (ER) membrane. TA transmembrane protein, also named type II transmembrane proteins, contain a single C- terminal transmembrane region. (Gene Ontology, GO_0071816)
Genes: BAG6, GET4, UBL4A, GET1

## positive regulation of glucocorticoid biosynthetic process
Any process that activates or increases the frequency, rate or extent of the chemical reactions and pathways resulting in the formation of glucocorticoids. (Gene Ontology, GO_0031948)
Genes: WNT4

## negative regulation of planar cell polarity pathway involved in outflow tract morphogenesis
Any process that stops, prevents, or reduces the frequency, rate or extent of planar cell polarity pathway involved in outflow tract morphogenesis. (Gene Ontology, GO_2000164)
Genes: LRP6

## regulation of respiratory burst involved in inflammatory response
Any process that modulates the rate, frequency or extent of a phase of elevated metabolic activity, during which oxygen consumption increases made as a defense response ; this leads to the production, by an NADH dependent system, of hydrogen peroxide (H2O2), superoxide anions and hydroxyl radicals. (Gene Ontology, GO_0060264)
Genes: DUSP10, INS, LBP, RPS19

## type b pancreatic cell fate commitment
The commitment of a cell to a type B pancreatic cell fate and its capacity to differentiate into a type B pancreatic cell. A type B pancreatic cell is a cell located towards center of the islets of Langerhans that secretes insulin. (Gene Ontology, GO_0003327)
Genes: NKX2-2

## negative regulation of chronic inflammatory response to antigenic stimulus
Any process that stops, prevents, or reduces the frequency, rate, or extent of a chronic inflammatory response to an antigenic stimulus. (Gene Ontology, GO_0002875)
Genes: IL10

## positive regulation of c-c chemokine receptor ccr7 signaling pathway
Any process that activates or increases the frequency, rate or extent of C-C chemokine receptor CCR7 signaling pathway. (Gene Ontology, GO_1903082)
Genes: TREM2

## negative regulation of growth hormone receptor signaling pathway
Any process that decreases the rate, frequency or extent of the growth hormone receptor signaling pathway. The growth hormone receptor signaling pathway is the series of molecular signals generated as a consequence of growth hormone receptor binding to its physiological ligand. (Gene Ontology, GO_0060400)
Genes: LEPROT

## regulation of cd8-positive, alpha-beta t cell differentiation
Any process that modulates the frequency, rate, or extent of CD8-positive, alpha-beta T cell differentiation. (Gene Ontology, GO_0043376)
Genes: NCKAP1L

## modulation by host of viral release from host cell
A process in which a host organism modulates the frequency, rate or extent of the release of a virus with which it is infected, from its cells. (Gene Ontology, GO_0044789)
Genes: PC, VAPA

## negative regulation of potassium ion export
Any process that stops, prevents or reduces the frequency, rate or extent of potassium ion export. (Gene Ontology, GO_1902303)
Genes: KCNH2

## tirap-dependent toll-like receptor signaling pathway
Any series of molecular signals generated as a consequence of binding to a toll-like receptor where the TIRAP/MAL adaptor mediates transduction of the signal. Toll-like receptors directly bind pattern motifs from a variety of microbial sources to initiate innate immune response. (Gene Ontology, GO_0035664)
Genes: TIRAP

## detection of chemical stimulus involved in sensory perception of sweet taste
The series of events required for a sweet taste stimulus to be received and converted to a molecular signal. (Gene Ontology, GO_0001582)
Genes: TAS1R2, TAS1R3

## establishment of planar polarity involved in nephron morphogenesis
Coordinated organization of groups of cells in the plane of an epithelium that contributes to the shaping of a nephron. (Gene Ontology, GO_0072046)
Genes: WNT9B

## visceral mesoderm-endoderm interaction involved in midgut development
The process of cell-cell signaling between visceral mesoderm cells and endoderm cells that is involved in the differentiation of cells in the midgut. (Gene Ontology, GO_0007495)
Genes: FOXL1

## positive regulation by host of viral release from host cell
A process in which a host organism activates or increases the frequency, rate or extent of the release of a virus with which it is infected, from its cells. (Gene Ontology, GO_0044791)
Genes: PC, VAPA

## regulation of meiotic cell cycle phase transition
Any process that modulates the frequency, rate or extent of meiotic cell cycle phase transition. (Gene Ontology, GO_1901993)
Genes: MOS, OVOL1, STRA8

## growth factor dependent regulation of skeletal muscle satellite cell proliferation
Any process that modulates the frequency, rate or extent of satellite cell proliferation; dependent on specific growth factor activity such as fibroblast growth factors and transforming growth factor beta. (Gene Ontology, GO_0014843)
Genes: FGF2

## regulation of histone h2a k63-linked ubiquitination
Any process that modulates the frequency, rate or extent of histone H2A K63-linked ubiquitination. (Gene Ontology, GO_1901314)
Genes: OTUB1, TRIP12, UBR5

## positive regulation of the force of heart contraction by norepinephrine
The process in which the secretion of norepinephrine into the bloodstream or released from nerve endings modulates the force of heart musclecontraction. (Gene Ontology, GO_0003061)
Genes: ADRB1

## wnt signaling pathway involved in kidney development
The series of molecular signals initiated by binding of Wnt protein to a receptor on the surface of the target cell, resulting a change in cell state that contributes to the progression of the kidney over time. (Gene Ontology, GO_0061289)
Genes: GATA3, LGR4

## regulation of planar cell polarity pathway involved in heart morphogenesis
Any process that modulates the frequency, rate or extent of planar cell polarity pathway involved in heart morphogenesis. (Gene Ontology, GO_2000159)
Genes: LRP6

## apoptotic process involved in embryonic digit morphogenesis
Any apoptotic process that is involved in embryonic digit morphogenesis. (Gene Ontology, GO_1902263)
Genes: BAX, BCL2L11, NOTCH1

## negative regulation of dendritic cell antigen processing and presentation
Any process that stops, prevents, or reduces the frequency, rate, or extent of dendritic cell antigen processing and presentation. (Gene Ontology, GO_0002605)
Genes: THBS1

## mitochondrion degradation by induced vacuole formation
The process in which cells degrade mitochondria by inducing a vacuole-like structure which directly engulfs and degrades the unhealthy mitochondria by accumulating lysosomes. (Gene Ontology, GO_0035695)
Genes: SPATA18

## negative regulation of mhc class ii biosynthetic process
Any process that stops, prevents, or reduces the frequency, rate or extent of the chemical reactions and pathways resulting in the formation of MHC class II. (Gene Ontology, GO_0045347)
Genes: HDAC2, IL10, MARCHF8, NFX1, PF4, SPI1

## positive regulation of activation of jak2 kinase activity
Any process that increase the frequency or rate of activation of JAK2 protein. The activation of JAK2 protein is the process of introducing a phosphate group to a tyrosine residue of a JAK2 (Janus Activated Kinase 2) protein, thereby activating it. (Gene Ontology, GO_0010535)
Genes: AGT, CCL5, GH1, IL12B, IL23A, IL23R

